# GO0006783 heme biosynthetic process

Organism: Mus musculus
Source: miEAA, miRWalk GO mature

microRNAs (5):
- mmu-miR-30e-5p
- mmu-miR-122-5p
- mmu-miR-181a-5p
- mmu-miR-149-5p
- mmu-miR-15a-5p
